HIST1H2BH
Homo sapiens, miEAA, miRTarBase mature

microRNAs (14):
hsa-miR-8057, hsa-miR-6839-3p, hsa-miR-760, hsa-miR-3940-5p, hsa-miR-320a-3p, hsa-miR-629-5p, hsa-miR-4507, hsa-miR-146a-3p, hsa-miR-98-5p, hsa-miR-1276, hsa-miR-6822-3p, hsa-miR-5693, hsa-miR-652-3p, hsa-miR-4766-5p
